regulation of removal of superoxide radicals (GO:2000121)
Mus musculus, miEAA, GO Annotations indirect mature

microRNAs (13):
- mmu-miR-466k
- mmu-miR-199a-3p
- mmu-miR-466l-5p
- mmu-miR-335-3p
- mmu-miR-201-5p
- mmu-miR-199b-3p
- mmu-miR-124-3p
- mmu-miR-93-5p
- mmu-miR-181b-5p
- mmu-miR-29a-3p
- mmu-miR-466d-5p
- mmu-miR-466i-5p
- mmu-miR-17-5p
